regulation of stress-activated MAPK cascade
Bos taurus, Gene Ontology annotations

Any process that modulates the frequency, rate or extent of signal transduction mediated by the stress-activated MAPK cascade.

Identifier: GO:0032872
Synonyms: regulation of p38 MAPK signaling; regulation of p38 MAPK signalling; regulation of stress-activated MAPK signaling pathway; regulation of stress-activated MAPK signalling pathway; regulation of stress-activated MAPKKK cascade; regulation of stress-activated MAPKKK signaling pathway
Parent terms: is a regulation of MAPK cascade; is a regulation of stress-activated protein kinase signaling cascade
Regulates: regulates stress-activated MAPK cascade
Child terms with annotated genes: negative regulation of stress-activated MAPK cascade (4); positive regulation of stress-activated MAPK cascade (9)
Aspect: biological process
Evidence codes: IBA biological aspect of ancestor; IEA electronic annotation

Genes annotated directly (1):
- FAS (Fas cell surface death receptor): involved in, IBA

Genes annotated directly: involved in, IEA (4):
- MAP2K2 (mitogen-activated protein kinase kinase 2)
- LOC101905399 (dual specificity mitogen-activated protein kinase kinase 1-like)
- MAP2K1 (mitogen-activated protein kinase kinase 1)
- NBR1 (NBR1 autophagy cargo receptor)

Further genes annotated to more specific terms (13):
TAOK3, PPIA, EIF2AK2, ARL6IP5, FOXM1, TAOK1, INAVA, QARS1, MYC, TGFB2, IL26, KLHDC10, TAOK2
